oncostatin-M-mediated signaling pathway
Macaca mulatta, Gene Ontology annotations

The series of molecular signals initiated by oncostatin-M (OSM) binding to its receptor on the surface of a target cell, and ending with the regulation of a downstream cellular process, e.g. transcription. OSM can signal via at least two different receptors (a specific receptor and a LIF receptor) to activate different downstream signal transduction pathways.

Identifier: GO:0038165
Synonyms: oncostatin-M signaling pathway; OSM signaling pathway
Parent terms: is a cytokine-mediated signaling pathway
Aspect: biological process
Evidence codes: IBA biological aspect of ancestor; IEA electronic annotation

Genes annotated directly (2):
- JAK1 (Janus kinase 1): involved in, IBA; IEA
- OSMR (oncostatin M receptor): involved in, IBA; IEA

Genes annotated directly: involved in, IEA (6):
- CTF1 (cardiotrophin 1)
- JAK2 (Janus kinase 2)
- LIFR (LIF receptor subunit alpha)
- IL6ST (interleukin 6 cytokine family signal transducer)
- OSM (oncostatin M)
- STAT3 (signal transducer and activator of transcription 3)
